Organism: Homo sapiens
Source: miEAA, MNDR precursor

microRNAs (192):
hsa-let-7a-1 hsa-let-7a-2 hsa-let-7a-3 hsa-let-7b hsa-let-7c hsa-let-7e hsa-let-7g hsa-mir-1-1 hsa-mir-1-2 hsa-mir-100 hsa-mir-103a-1 hsa-mir-103a-2 hsa-mir-103b-1 hsa-mir-103b-2 hsa-mir-106a hsa-mir-106b hsa-mir-107 hsa-mir-10b hsa-mir-1179 hsa-mir-122 hsa-mir-124-1 hsa-mir-124-2 hsa-mir-124-3 hsa-mir-125b-1 hsa-mir-125b-2
hsa-mir-126 hsa-mir-127 hsa-mir-1273c hsa-mir-1275 hsa-mir-1288 hsa-mir-129-1 hsa-mir-129-2 hsa-mir-1303 hsa-mir-130a hsa-mir-130b hsa-mir-132 hsa-mir-133a-1 hsa-mir-133a-2 hsa-mir-133b hsa-mir-135a-1 hsa-mir-135a-2 hsa-mir-135b hsa-mir-137 hsa-mir-139 hsa-mir-141 hsa-mir-142 hsa-mir-143 hsa-mir-144 hsa-mir-145 hsa-mir-146a
hsa-mir-146b hsa-mir-147b hsa-mir-148a hsa-mir-148b hsa-mir-149 hsa-mir-150 hsa-mir-152 hsa-mir-154 hsa-mir-155 hsa-mir-15a hsa-mir-15b hsa-mir-16-1 hsa-mir-16-2 hsa-mir-17 hsa-mir-181a-2 hsa-mir-181b-1 hsa-mir-182 hsa-mir-183 hsa-mir-185 hsa-mir-186 hsa-mir-18a hsa-mir-18b hsa-mir-190a hsa-mir-191 hsa-mir-1915
hsa-mir-193a hsa-mir-193b hsa-mir-194-1 hsa-mir-194-2 hsa-mir-195 hsa-mir-196a-1 hsa-mir-196a-2 hsa-mir-199a-1 hsa-mir-199a-2 hsa-mir-199b hsa-mir-19a hsa-mir-19b-1 hsa-mir-19b-2 hsa-mir-200a hsa-mir-200b hsa-mir-200c hsa-mir-202 hsa-mir-203a hsa-mir-206 hsa-mir-208a hsa-mir-20a hsa-mir-20b hsa-mir-21 hsa-mir-210 hsa-mir-211
hsa-mir-2110 hsa-mir-214 hsa-mir-215 hsa-mir-216a hsa-mir-216b hsa-mir-218-1 hsa-mir-218-2 hsa-mir-219a-1 hsa-mir-22 hsa-mir-221 hsa-mir-222 hsa-mir-224 hsa-mir-23a hsa-mir-25 hsa-mir-26a-1 hsa-mir-26a-2 hsa-mir-26b hsa-mir-27a hsa-mir-27b hsa-mir-28 hsa-mir-297 hsa-mir-29a hsa-mir-29c hsa-mir-301a hsa-mir-30a
hsa-mir-30b hsa-mir-31 hsa-mir-32 hsa-mir-320a hsa-mir-320c-1 hsa-mir-320c-2 hsa-mir-328 hsa-mir-330 hsa-mir-335 hsa-mir-337 hsa-mir-338 hsa-mir-339 hsa-mir-33a hsa-mir-340 hsa-mir-342 hsa-mir-345 hsa-mir-34a hsa-mir-34b hsa-mir-34c hsa-mir-362 hsa-mir-363 hsa-mir-372 hsa-mir-373 hsa-mir-375 hsa-mir-378a
hsa-mir-422a hsa-mir-423 hsa-mir-424 hsa-mir-4282 hsa-mir-429 hsa-mir-431 hsa-mir-449b hsa-mir-451a hsa-mir-454 hsa-mir-483 hsa-mir-486-1 hsa-mir-491 hsa-mir-492 hsa-mir-497 hsa-mir-499a hsa-mir-520a hsa-mir-532 hsa-mir-542 hsa-mir-567 hsa-mir-574 hsa-mir-576 hsa-mir-584 hsa-mir-608 hsa-mir-625 hsa-mir-638
hsa-mir-646 hsa-mir-652 hsa-mir-7-1 hsa-mir-7-2 hsa-mir-7-3 hsa-mir-708 hsa-mir-760 hsa-mir-9-1 hsa-mir-9-2 hsa-mir-9-3 hsa-mir-92a-1 hsa-mir-92a-2 hsa-mir-92b hsa-mir-93 hsa-mir-95 hsa-mir-96 hsa-mir-99a

microRNA set: Colorectal carcinoma
